# spleen smooth muscle

Organism: Mus musculus
Source: Alliance of Genome Resources curated wild-type expression
Aspect: anatomical structure

Genes expressed here (1):
- Myh11 (myosin, heavy polypeptide 11, smooth muscle): (TS28, knock-in reporter) PMID:33356387

Identifier: EMAPA:35807
Parent terms: is a smooth muscle tissue; part of spleen
